Organism: Homo sapiens
Source: Enrichr library lncHUB lncRNA Co-Expression
Set type: genes whose expression correlates most with the named gene across public RNA-seq samples
Resource: https://amp.pharm.mssm.edu/lnchub/

Genes (100):
- AARSD1 (alanyl-tRNA synthetase domain containing 1)
- ALKBH4 (alkB homolog 4, lysine demethylase)
- ANAPC11 (anaphase promoting complex subunit 11)
- ARL6IP4 (ARF like GTPase 6 interacting protein 4)
- ATAD3A (ATPase family AAA domain containing 3A)
- AURKAIP1 (aurora kinase A interacting protein 1)
- B3GALT6 (beta-1,3-galactosyltransferase 6)
- B3GAT3 (beta-1,3-glucuronyltransferase 3)
- C11orf98 (chromosome 11 open reading frame 98)
- C1orf35 (chromosome 1 open reading frame 35)
- C1orf50 (chromosome 1 open reading frame 50)
- CCDC12 (coiled-coil domain containing 12)
- CCDC142 (coiled-coil domain containing 142)
- CCS (copper chaperone for superoxide dismutase)
- CDK11B (cyclin dependent kinase 11B)
- COMMD4 (COMM domain containing 4)
- CPTP (ceramide-1-phosphate transfer protein)
- DGCR6L (DiGeorge syndrome critical region gene 6 like)
- DMAP1 (DNA methyltransferase 1 associated protein 1)
- DPM3 (dolichyl-phosphate mannosyltransferase subunit 3, regulatory)
- EDF1 (endothelial differentiation related factor 1)
- EIF2B4 (eukaryotic translation initiation factor 2B subunit delta)
- ELP6 (elongator acetyltransferase complex subunit 6)
- ENDOG (endonuclease G)
- FAM174C (family with sequence similarity 174 member C)
- FMC1 (formation of mitochondrial complex V assembly factor 1)
- GCAT (glycine C-acetyltransferase)
- GPATCH3 (G-patch domain containing 3)
- GPN2 (GPN-loop GTPase 2)
- HSD17B10 (hydroxysteroid 17-beta dehydrogenase 10)
- INTS11 (integrator complex subunit 11)
- LAMTOR2 (late endosomal/lysosomal adaptor, MAPK and MTOR activator 2)
- LAMTOR4 (late endosomal/lysosomal adaptor, MAPK and MTOR activator 4)
- LBHD1 (LBH domain containing 1)
- LENG1 (leukocyte receptor cluster member 1)
- LRRC47 (leucine rich repeat containing 47)
- LSM10 (LSM10, U7 small nuclear RNA associated)
- LSMEM2 (leucine rich single-pass membrane protein 2)
- LYPLA2 (lysophospholipase 2)
- MECR (mitochondrial trans-2-enoyl-CoA reductase)
- MIIP (migration and invasion inhibitory protein)
- MPND (MPN domain containing)
- MRPL20 (mitochondrial ribosomal protein L20)
- MRPL27 (mitochondrial ribosomal protein L27)
- MRPL28 (mitochondrial ribosomal protein L28)
- MRPL53 (mitochondrial ribosomal protein L53)
- MRPL55 (mitochondrial ribosomal protein L55)
- MRPS26 (mitochondrial ribosomal protein S26)
- MTG1 (mitochondrial ribosome associated GTPase 1)
- NAA38 (N-alpha-acetyltransferase 38, NatC auxiliary subunit)
- NDUFA13 (NADH:ubiquinone oxidoreductase subunit A13)
- NDUFAF8 (NADH:ubiquinone oxidoreductase complex assembly factor 8)
- NMRAL1 (NmrA like redox sensor 1)
- NOC2L (NOC2 like nucleolar associated transcriptional repressor)
- NUBP2 (NUBP iron-sulfur cluster assembly factor 2, cytosolic)
- NUDC (nuclear distribution C, dynein complex regulator)
- OGFOD2 (2-oxoglutarate and iron dependent oxygenase domain containing 2)
- OXLD1 (oxidoreductase like domain containing 1)
- PARK7 (Parkinsonism associated deglycase)
- PEX14 (peroxisomal biogenesis factor 14)
- PFDN6 (prefoldin subunit 6)
- PIH1D1 (PIH1 domain containing 1)
- PNKP (polynucleotide kinase 3'-phosphatase)
- POP5 (POP5 ribonuclease P/MRP subunit)
- PPCDC (phosphopantothenoylcysteine decarboxylase)
- PRPF31 (pre-mRNA processing factor 31)
- PUSL1 (pseudouridine synthase like 1)
- RER1 (retention in endoplasmic reticulum sorting receptor 1)
- RFNG (RFNG O-fucosylpeptide 3-beta-N-acetylglucosaminyltransferase)
- RNF25 (ring finger protein 25)
- ROMO1 (reactive oxygen species modulator 1)
- RPS19BP1 (ribosomal protein S19 binding protein 1)
- SDHAF1 (succinate dehydrogenase complex assembly factor 1)
- SLC66A1 (solute carrier family 66 member 1)
- SPOUT1 (SPOUT domain containing methyltransferase 1)
- SRRM5 (serine/arginine repetitive matrix 5)
- SSNA1 (SS nuclear autoantigen 1)
- SSU72 (SSU72 homolog, RNA polymerase II CTD phosphatase)
- SURF1 (SURF1 cytochrome c oxidase assembly factor)
- SURF2 (surfeit 2)
- SWI5 (SWI5 homologous recombination repair protein)
- TAF6L (TATA-box binding protein associated factor 6 like)
- TFPT (TCF3 fusion partner)
- THAP3 (THAP domain containing 3)
- TIMM13 (translocase of inner mitochondrial membrane 13)
- TMEM222 (transmembrane protein 222)
- TSR3 (TSR3 ribosome maturation factor)
- TSSC4 (tumor suppressing subtransferable candidate 4)
- TUT1 (terminal uridylyl transferase 1, U6 snRNA-specific)
- UBE2J2 (ubiquitin conjugating enzyme E2 J2)
- UQCC3 (ubiquinol-cytochrome c reductase complex assembly factor 3)
- ZBTB17 (zinc finger and BTB domain containing 17)
- ZBTB48 (zinc finger and BTB domain containing 48)
- ZFAND2B (zinc finger AN1-type containing 2B)
- ZFTRAF1 (zinc finger TRAF-type and ring finger containing 1)
- ZNF444 (zinc finger protein 444)
- ZNF593 (zinc finger protein 593)
- ZNF784 (zinc finger protein 784)
- ZNHIT1 (zinc finger HIT-type containing 1)
- ZNHIT2 (zinc finger HIT-type containing 2)

Set: MRPL20-AS1
